# anatomical structure morphogenesis

Organism: Dictyostelium discoideum
Source: Gene Ontology annotations
Aspect: biological process
Evidence codes: IBA biological aspect of ancestor; IEA electronic annotation; IMP mutant phenotype

The process in which anatomical structures are generated and organized. Morphogenesis pertains to the creation of form.

Genes annotated directly (9):
- alxA (ALG-2 interacting protein X): acts upstream of or within, IMP PMID:15708561; IMP PMID:15757670
- DDB_G0290983 (C2 calcium-dependent membrane targeting domain-containing protein): involved in, IBA
- dgkA (diacylglycerol kinase): acts upstream of or within, IMP PMID:8557714
- mkkA (F-box-containing protein): acts upstream of or within, IMP PMID:9832508
- splA (CZAK family protein kinase): acts upstream of or within, IMP PMID:8898241 | involved in, IEA
- spnA (protein serine/threonine phosphatase): acts upstream of or within, IMP PMID:9585512
- ubcB (ubiquitin-conjugating enzyme E2): acts upstream of or within, IMP PMID:9348538
- warA (homeodomain containing protein): acts upstream of or within, IMP PMID:9486804
- yelA (initiation factor eIF-4 gamma middle domain-containing protein): acts upstream of or within, IMP PMID:9254905

Genes annotated directly: involved in, IEA (5):
- noxA (flavocytochrome b large subunit)
- zakA (CZAK family protein kinase)
- phg2 (ARK family protein kinase)
- pkaC (PKA family protein kinase)
- pyk4 (CZAK family protein kinase)

Further genes annotated to more specific terms (189):
abcG6, stlB, DDB_G0284065, DDB_G0287769, CRTF, rnrA, act16, act22, abcG8, vinA, ctxA, DDB_G0281515, cotA, atg7, cdk5, abcD2, abcG12, dagA, abcF4, act19, abcC14, ppk1, crlA, cshA, DDB_G0276395,
cnrN, abcG15, abcA3, abcG3, act21, rdiA, sglA, srfA, pkaR, pgtC, DDB_G0274743, act4, pspB, amdA, abcG21, abcG11, gcsA, hspA, act14, act24, rasG, DDB_G0283555, abcF1, bzpR, DDB_G0267496,
spsA, rasS, acrA, pkgB, DDB_G0279541, triA, dymA, rapC, napA, abcC13, amtA, rbrA, abcG16, DDB_G0279649, abcG17-1, abcA5, psvA, glcS, cotC, dmtA, act5, abcA11, abcG5, DDB_G0281513, 5NT,
abcG17-2, act3, dimA, cotE, DDB_G0272861, iptA, ctxB, regA, abcA10, atg8, agnC, abcG10, rnrB-2, psaA, cudA, dhkA, frmA, pslA, cfaD, acbA, fia, act11, dokA, act13, aarA,
abcF2, acaA, act2, dhkD, trap1, DDB_G0275305, grlA, talA, act8, abcB4, gskA, dcsA, dhkB, abcG4, dstC, act1, abcA7, abcG22, DDB_G0285927, acgA, ampA, abcA9, rdeA, abcG14, roco11,
abcG19, scrA, abcC8, noxB, cotD, act20, atg9, act9, pgtB, abcG7, bzpF, abcH2, colB, abcG2, noxC, atg1, act15, aprA, hipA, DDB_G0283439, prpf4B, abcG24, forH, act7, cadA,
act10, act6, abcG18, pirA, sigD, DDB_G0270306, DDB_G0289517, abcA6, abcA4, sadA, dnmA, modA, grlJ, atg6A, DG1062, DDB_G0271880, myoI, cotB, act12, rgaA, DDB_G0268168, pspD, chcA, abcA2, atg5,
midA, epnA, abcG9, gpaD, rnrB-1, expl3, DDB_G0285969, DDB_G0272949, fbxA, vwkA, srsA, act17, D7, DDB_G0270098

Identifier: GO:0009653
Synonyms: anatomical structure organization; morphogenesis
Parent terms: is a developmental process; part of anatomical structure development
Child terms with annotated genes: cell morphogenesis (38); sorocarp morphogenesis (103); sorocarp stalk morphogenesis (9); anatomical structure formation involved in morphogenesis (75); epithelium-like organization (3)
